# odontogenesis

Organism: Danio rerio
Source: Gene Ontology annotations
Aspect: biological process
Evidence codes: IEP expression pattern; IMP mutant phenotype

The process whose specific outcome is the progression of a tooth or teeth over time, from formation to the mature structure(s). A tooth is any hard bony, calcareous, or chitinous organ found in the mouth or pharynx of an animal and used in procuring or masticating food.

Genes annotated directly (13):
- cyp26b1 (cytochrome P450 family 26 subfamily B member 1): acts upstream of or within, IMP PMID:25652838
- vps4b (vacuolar protein sorting 4 homolog B): acts upstream of or within, IMP PMID:27247351
- phex (phosphate regulating endopeptidase homolog, X-linked): acts upstream of or within, IMP PMID:41013490
- wnt10a (wingless-type MMTV integration site family, member 10a): acts upstream of or within, IMP PMID:29178643
- prkci (protein kinase C, iota): acts upstream of or within, IMP PMID:22253766
- ssuh2rs1 (ssu-2 homolog, related sequence 1): acts upstream of or within, IMP PMID:27680507
- acvr1l (activin A receptor, type 1 like): acts upstream of or within, IMP PMID:11759004; IEP PMID:14745232
- cdh2 (cadherin 2, type 1, N-cadherin (neuronal)): acts upstream of or within, IMP PMID:23396519
- pitx2 (paired-like homeodomain 2): acts upstream of or within, IMP PMID:27297886
- shha (sonic hedgehog signaling molecule a): acts upstream of or within, IMP PMID:21118524
- ext2 (exostosin glycosyltransferase 2): acts upstream of or within, IMP PMID:22253766
- gli1 (GLI family zinc finger 1): acts upstream of or within, IMP PMID:22253766
- smoc2 (SPARC related modular calcium binding 2): acts upstream of or within, IMP PMID:22152679

Further genes annotated to more specific terms (4):
dlx3b, itgb6, atp2b1a, sp7

Identifier: GO:0042476
Synonyms: odontogeny; odontosis; tooth morphogenesis
Parent terms: is a animal organ morphogenesis
Child terms with annotated genes: tooth mineralization (2); odontogenesis of dentin-containing tooth (2)
